Disease: Waardenburg syndrome type 1
Species: Homo sapiens
Database: GenCC gene-disease validity submissions
Identifier: MONDO:0008670

Genes (1):
- PAX3 (paired box 3): strong (autosomal dominant, Labcorp Genetics (formerly Invitae)) PMID:1347148 PMID:1347149; supportive (autosomal dominant, Orphanet) PMID:20301703; definitive (autosomal dominant, G2P) PMID:1303193 PMID:1308353; moderate (autosomal recessive, G2P) PMID:7726174 PMID:12949970
